cfa-miR-1835
Canis lupus familiaris, miRDB v6.0

Method: targets predicted by MirTarget, scored from 50 to 100; a score above 80 is most likely real

Predicted targets, score 80 to 90 (18):
- MYO1C (myosin IC)
- MED14 (mediator complex subunit 14)
- FBP1 (fructose-bisphosphatase 1)
- LRRCC1 (leucine rich repeat and coiled-coil centrosomal protein 1)
- CPEB2 (cytoplasmic polyadenylation element binding protein 2)
- NRBF2 (nuclear receptor binding factor 2)
- LRRC55 (leucine rich repeat containing 55)
- POF1B (POF1B actin binding protein)
- ACBD5 (acyl-CoA binding domain containing 5)
- ARL4C (ADP ribosylation factor like GTPase 4C)
- SACS (sacsin molecular chaperone)
- PPP2R5D (protein phosphatase 2 regulatory subunit B'delta)
- TENT4B (terminal nucleotidyltransferase 4B)
- LSM14A (LSM14A mRNA processing body assembly factor)
- RNF38 (ring finger protein 38)
- KIRREL3 (kirre like nephrin family adhesion molecule 3)
- CASC3 (CASC3 exon junction complex subunit)
- SMARCC2 (SWI/SNF related, matrix associated, actin dependent regulator of chromatin subfamily c member 2)

Predicted targets, score 90 to 100 (3):
- DCUN1D5 (defective in cullin neddylation 1 domain containing 5)
- GTF2H1 (general transcription factor IIH subunit 1)
- RCE1 (Ras converting CAAX endopeptidase 1)

Transcript models since retired from RefSeq, score 80 or more (33):
XM_003433840, XM_005616760, XM_005616979, XM_005616980, XM_005625493, XM_005625494, XM_005625495, XM_005626810, XM_005626811, XM_005626812, XM_005626815, XM_005626816, XM_005634150, XM_014107392, XM_014109893, XM_014112600, XM_014112601, XM_014112602, XM_014112603, XM_014112604, XM_014112605, XM_014112606, XM_014112608, XM_014117149, XM_014117150,
XM_014117151, XM_014117861, XM_014118897, XM_014120759, XM_014121106, XM_014121492, XM_014121543, XM_847523
